# protein deubiquitination (GO:0016579)

Organism: Caenorhabditis elegans
Source: WormEnrichr library GO Biological Process 2018
Set type: genes annotated to a Gene Ontology biological process

Genes (18):
Y55F3AM.9, ubh-2, math-33, usp-46, rpn-11, usp28, ubh-4, T05H10.1, usp-5, cyld-1, F37A4.5, otub-2, otub-1, ubh-3, josd-1, atx-3, ubh-1, chtb-2
